# Measles virus strain Edmonston-Zagreb nucleocapsid protein (gene: N)

Organism: Homo sapiens
Source: Enrichr library Virus-Host PPI P-HIPSTer 2020
Set type: human proteins that interact, or are predicted to interact, with a virus or viral protein
Resource: http://phipster.org/

Genes (11):
EP300, GGA1, GGA2, GGA3, HGS, STAM, STAM2, TOM1, TOM1L1, TOM1L2, UBC
